# Cardiolipin Biosynthesis (Barth Syndrome)

Organism: Mus musculus
Source: SMPDB, Enrichment Map gene sets
Note: members projected from human orthologs

Genes (7):
Agpat5, Cds2, Crls1, Gpam, Gpd1, Pgs1, Ptpmt1

Identifier: SMP0074684
